# Dsc E3 ubiquitin ligase complex

Organism: Aspergillus nidulans FGSC A4
Source: Gene Ontology annotations
Aspect: cellular component
Evidence codes: IBA biological aspect of ancestor; IEA electronic annotation

An E3 ubiquitin ligase complex localized to the ER and Golgi membrane. In fission yeast comprises Dsc1, 2, 3 and 4. Involved in the processes of fission yeast sre1 (human SREBP) transcriptional activator proteolytic cleavage, the multivesicular body (MVB) pathway, and a post-endoplasmic reticulum pathway for protein catabolism.

Genes annotated directly (3):
- ANIA_10241 (DSC3 family protein): part of, IBA; IEA
- ANIA_10363 (DSC4 family protein): part of, IBA; IEA
- dscA (ubiquitin-protein ligase dscA): part of, IBA

Identifier: GO:0044695
Parent terms: is a ubiquitin ligase complex; is a membrane protein complex; part of organelle membrane
